# ribose phosphate metabolic process (GO:0019693)

Organism: Homo sapiens
Source: miEAA, GO Annotations indirect mature

microRNAs (23):
- hsa-let-7a-5p
- hsa-miR-1224-3p
- hsa-miR-1236-3p
- hsa-miR-1237-3p
- hsa-miR-1248
- hsa-miR-1250-3p
- hsa-miR-1281
- hsa-miR-153-5p
- hsa-miR-218-5p
- hsa-miR-3183
- hsa-miR-34a-5p
- hsa-miR-4279
- hsa-miR-4286
- hsa-miR-4433b-5p
- hsa-miR-4723-3p
- hsa-miR-5193
- hsa-miR-6515-3p
- hsa-miR-660-3p
- hsa-miR-6769b-3p
- hsa-miR-6868-3p
- hsa-miR-7111-3p
- hsa-miR-7977
- hsa-miR-877-3p
